# detection of chemical stimulus involved in sensory perception of bitter taste

Organism: Gallus gallus
Source: Gene Ontology annotations
Aspect: biological process
Evidence codes: IBA biological aspect of ancestor

The series of events required for a bitter taste stimulus to be received and converted to a molecular signal.

Genes annotated directly: involved in, IBA (5):
GNAT2, TAS2R7, RTP2, TAS2R40, LOC101747503

Identifier: GO:0001580
Synonyms: bitter taste detection; perception of bitter taste, detection of chemical stimulus; perception of bitter taste, sensory transduction of chemical stimulus; sensory detection of bitter taste; sensory detection of chemical stimulus during perception of bitter taste; sensory transduction of bitter taste
Parent terms: is a detection of chemical stimulus involved in sensory perception of taste; part of sensory perception of bitter taste
